microRNA set: SPRED2
Species: Homo sapiens
Database: miEAA, miRTarBase mature

microRNAs (11):
hsa-miR-6776-3p, hsa-miR-31-5p, hsa-miR-192-5p, hsa-miR-1914-5p, hsa-miR-647, hsa-miR-215-5p, hsa-miR-6822-5p, hsa-miR-6842-3p, hsa-miR-186-5p, hsa-miR-487a-3p, hsa-miR-4715-5p
